Gene set: Detroit 562
Species: Homo sapiens
Database: Enrichr library DepMap CRISPR GeneDependency CellLines 2023
Set type: genes whose CRISPR knockout reduces the fitness of a cancer cell line
Resource: https://depmap.org/

Genes (314):
AARS2, ACACA, ACBD4, ADAM11, ADSS2, AIFM1, ALKBH7, AMBRA1, AP1B1, AP1G2, APEH, APIP, AQP7, ARF1, ARF6, ARHGAP1, ARHGAP11A, ARHGEF7, ARID2, ARMC6, ATAD5, ATP23, BAP1, BIRC6, BLTP2,
BRD7, BRMS1, BSN, C1QTNF4, CACNB3, CAD, CAMKV, CAPRIN1, CASC3, CAT, CCDC12, CCNC, CD300LG, CDC25A, CDC42EP2, CDC42SE1, CDCA3, CHRDL2, CHRM4, CHRNG, CHST8, CIAO2A, CIT, CKAP2, CNIH2,
CNOT7, CNOT9, COA4, COA5, COX5B, COX6C, CS, CSDE1, CXADR, CYC1, DCP2, DDX19A, DLST, DNAJB13, DOCK5, DOCK6, DRAP1, EDC4, EEF1A1, EFR3A, EGFR, EMC1, EMC4, EML6, EPOP,
ERBB2, ERBB3, EXOC8, EXT1, EXT2, EXTL3, F2, FASN, FBLIM1, FBXO42, FCGR1A, FMNL1, FOSL1, FOXM1, GATAD2A, GGT1, GJA3, GJB2, GLTP, GMNN, GNAI2, GOLGA6B, GOT2, GPATCH1, GRK2,
GSTM3, HEATR5B, HECTD1, HIKESHI, HJV, HNRNPA1L2, HSBP1, HSF1, ICE2, IGSF3, ILK, IMMT, IMPDH2, INHBE, INTS4, IST1, ITGA3, ITIH3, JUNB, KCNK7, KIF22, KIF2C, KMT2D, KRAS, KRT8,
KRTAP21-1, KRTAP5-3, KRTCAP2, LCE1F, LCE2C, LCMT1, LGALS3BP, LIAS, LIN54, LIN9, LLPH, LMO2, LTBP3, MAEA, MAP3K11, MAPK8IP1, MAPRE1, MARCHF5, MBTD1, MEIOC, METTL17, MIX23, MMP27, MMP8, MPHOSPH8,
MRPL58, MRPS18B, MRPS26, MT1G, MT2A, MYBPC3, MYO1A, NAALADL1, NCKAP1, NDUFA2, NDUFAF3, NDUFB1, NDUFB4, NDUFB5, NDUFS2, NDUFS3, NFKBIE, NISCH, NPEPPS, NPM1, NSMCE2, NT5DC2, NXT1, OMP, OR1E2,
OR2T2, OR4D2, ORC3, OTUD5, P2RY6, PACSIN3, PAMR1, PAQR6, PARL, PARS2, PBRM1, PC, PCNX3, PDZK1, PEX11B, PFDN4, PGM3, PIGC, PIGH, PIK3CA, PLEKHB1, PNKP, POLR2M, PPIAL4G, PPME1,
PPY, PRRC2A, PSMG1, PYURF, QRICH1, RAB6A, RABGEF1, RASGRP2, RBM12, RBM15, RBM18, RCOR2, REEP1, RELA, RELT, REV3L, RFK, RGP1, RHOA, RMND5A, RNASEK, RNF123, RPL13A, RPL15, RPL21,
RPL23A, RPL35A, RPL36A, RPL6, RPL7L1, RPRD2, RPS10, RPS2, RPSA, RRN3, RSAD1, SCAF11, SCG5, SCYL1, SFTA2, SFTPB, SHLD2, SIPA1, SLC25A38, SLC25A42, SLC25A5, SLC35B2, SLC4A5, SLC4A7, SMG1,
SMIM7, SMS, SNRPA, SNRPD3, SNX15, SPAG5, SPATS1, SPIC, SPTSSA, STAMBP, STN1, STX4, STXBP3, SUGP2, SYNCRIP, SYNPO2L, TAF6L, TBC1D10C, TEFM, TEN1, TIGD1, TIGD3, TIMM17A, TIMM50, TIMM8A,
TK1, TLN1, TMSB10, TNPO1, TNRC6C, TOX4, TRIM43, TSC22D2, TYRO3, UAP1, UBA5, UBA6, UBE2H, UBR5, UMPS, UQCC3, USP18, USP19, VOPP1, VPS45, VPS54, WDR26, WDR36, WDR70, XRCC1,
XYLT2, YAP1, YIPF2, YIPF3, YIPF6, YPEL1, YWHAZ, ZDHHC11, ZFAND5, ZFP36L1, ZFPL1, ZNF273, ZNF408, ZNRD2
